# T-helper 17 cell lineage commitment (GO:0072540)

Organism: Homo sapiens
Source: miEAA, GO Annotations indirect mature

microRNAs (145):
- hsa-let-7a-5p
- hsa-let-7c-5p
- hsa-let-7e-5p
- hsa-let-7f-5p
- hsa-miR-1-3p
- hsa-miR-106a-5p
- hsa-miR-106b-5p
- hsa-miR-107
- hsa-miR-1178-3p
- hsa-miR-1181
- hsa-miR-1199-5p
- hsa-miR-1225-3p
- hsa-miR-1233-3p
- hsa-miR-1234-3p
- hsa-miR-124-3p
- hsa-miR-124-5p
- hsa-miR-125a-3p
- hsa-miR-125a-5p
- hsa-miR-125b-5p
- hsa-miR-126-5p
- hsa-miR-128-3p
- hsa-miR-1288-5p
- hsa-miR-1304-5p
- hsa-miR-130b-3p
- hsa-miR-1324
- hsa-miR-136-5p
- hsa-miR-138-2-3p
- hsa-miR-142-3p
- hsa-miR-146a-5p
- hsa-miR-146b-5p
- hsa-miR-148a-3p
- hsa-miR-149-5p
- hsa-miR-155-5p
- hsa-miR-15a-5p
- hsa-miR-15b-5p
- hsa-miR-16-5p
- hsa-miR-17-5p
- hsa-miR-181a-5p
- hsa-miR-195-5p
- hsa-miR-19a-3p
- hsa-miR-19b-3p
- hsa-miR-200a-3p
- hsa-miR-203a-3p
- hsa-miR-20a-5p
- hsa-miR-20b-5p
- hsa-miR-21-3p
- hsa-miR-21-5p
- hsa-miR-221-3p
- hsa-miR-223-3p
- hsa-miR-23a-3p
- hsa-miR-23b-3p
- hsa-miR-26a-5p
- hsa-miR-26b-5p
- hsa-miR-29b-1-5p
- hsa-miR-29b-3p
- hsa-miR-302c-3p
- hsa-miR-30a-5p
- hsa-miR-30b-5p
- hsa-miR-30c-5p
- hsa-miR-30d-5p
- hsa-miR-30e-5p
- hsa-miR-3199
- hsa-miR-320c
- hsa-miR-323a-3p
- hsa-miR-331-5p
- hsa-miR-335-3p
- hsa-miR-335-5p
- hsa-miR-337-3p
- hsa-miR-340-5p
- hsa-miR-365a-3p
- hsa-miR-365a-5p
- hsa-miR-365b-5p
- hsa-miR-371b-3p
- hsa-miR-373-3p
- hsa-miR-375-3p
- hsa-miR-3943
- hsa-miR-410-5p
- hsa-miR-4270
- hsa-miR-4313
- hsa-miR-4319
- hsa-miR-4438
- hsa-miR-4441
- hsa-miR-4473
- hsa-miR-4477a
- hsa-miR-4503
- hsa-miR-4516
- hsa-miR-451a
- hsa-miR-455-5p
- hsa-miR-4678
- hsa-miR-4684-5p
- hsa-miR-4685-5p
- hsa-miR-4720-3p
- hsa-miR-4724-5p
- hsa-miR-4765
- hsa-miR-4768-5p
- hsa-miR-4778-3p
- hsa-miR-4795-3p
- hsa-miR-4797-5p
- hsa-miR-4804-3p
- hsa-miR-497-3p
- hsa-miR-500b-3p
- hsa-miR-508-3p
- hsa-miR-512-3p
- hsa-miR-519a-3p
- hsa-miR-519d-3p
- hsa-miR-520c-3p
- hsa-miR-520f-3p
- hsa-miR-544a
- hsa-miR-548n
- hsa-miR-5581-3p
- hsa-miR-5586-3p
- hsa-miR-5681a
- hsa-miR-574-3p
- hsa-miR-618
- hsa-miR-6751-3p
- hsa-miR-6754-5p
- hsa-miR-6760-5p
- hsa-miR-6762-3p
- hsa-miR-6765-5p
- hsa-miR-6789-3p
- hsa-miR-6792-5p
- hsa-miR-6807-5p
- hsa-miR-6809-3p
- hsa-miR-6833-3p
- hsa-miR-6837-5p
- hsa-miR-6845-3p
- hsa-miR-6847-3p
- hsa-miR-6871-3p
- hsa-miR-6872-3p
- hsa-miR-6875-3p
- hsa-miR-6878-5p
- hsa-miR-7110-3p
- hsa-miR-7113-5p
- hsa-miR-7151-3p
- hsa-miR-7158-5p
- hsa-miR-759
- hsa-miR-8052
- hsa-miR-8062
- hsa-miR-874-3p
- hsa-miR-877-3p
- hsa-miR-9-5p
- hsa-miR-922
- hsa-miR-92a-3p
- hsa-miR-93-5p
- hsa-miR-98-5p
